Cell type: Conventional dendritic cell(cDC), Sputum
Species: Homo sapiens
Database: CellMarker 2.0
Cell Ontology: CL:0000990
Papers: Single-Cell Transcriptional Archetypes of Airway Inflammation in Cystic Fibrosis. American journal of respiratory and critical care medicine 2020 (PMID 32603604)
Tissue: Sputum
Condition: normal

Marker genes (5):
- CD1E (CD1e molecule): experiment (PMID 32603604)
- CLEC10A (C-type lectin domain containing 10A): experiment (PMID 32603604)
- FCER1A (Fc epsilon receptor Ia): experiment (PMID 32603604)
- HLA-DPB1 (major histocompatibility complex, class II, DP beta 1): experiment (PMID 32603604)
- LAMP3 (lysosome associated membrane protein 3): experiment (PMID 32603604)
